PMC6547541-13059 2019 1713 MOESM2 ESM.xlsx-Clo UP-Unnamed 14
Homo sapiens, Enrichr library Rummagene signatures

Study: PMC6547541
Set type: gene sets mined from supplementary tables of open-access papers
Resource: https://rummagene.com/

Labelled up (142):
- CACNA1A (calcium voltage-gated channel subunit alpha1 A)
- CACNA1B (calcium voltage-gated channel subunit alpha1 B)
- CACNB2 (calcium voltage-gated channel auxiliary subunit beta 2)
- CALY (calcyon neuron specific vesicular protein)
- CARMIL1 (capping protein regulator and myosin 1 linker 1)
- CARMIL2 (capping protein regulator and myosin 1 linker 2)
- CCL20 (C-C motif chemokine ligand 20)
- CELF4 (CUGBP Elav-like family member 4)
- CELSR3 (cadherin EGF LAG seven-pass G-type receptor 3)
- CFAP65 (cilia and flagella associated protein 65)
- CHGB (chromogranin B)
- CLIP3 (CAP-Gly domain containing linker protein 3)
- CREB3 (cAMP responsive element binding protein 3)
- DDOST (dolichyl-diphosphooligosaccharide--protein glycosyltransferase non-catalytic subunit)
- DEFB1 (defensin beta 1)
- DKC1 (dyskerin pseudouridine synthase 1)
- DLG4 (discs large MAGUK scaffold protein 4)
- DLL4 (delta like canonical Notch ligand 4)
- DNAJA4 (DnaJ heat shock protein family (Hsp40) member A4)
- DSCAM (DS cell adhesion molecule)
- DYNC1I1 (dynein cytoplasmic 1 intermediate chain 1)
- EDN2 (endothelin 2)
- EEF1A2 (eukaryotic translation elongation factor 1 alpha 2)
- EIF2B2 (eukaryotic translation initiation factor 2B subunit beta)
- EPOR (erythropoietin receptor)
- FBLL1 (fibrillarin like rRNA 2'-O-methyltransferase 1)
- FBLN7 (fibulin 7)
- FBXO41 (F-box protein 41)
- FGD2 (FYVE, RhoGEF and PH domain containing 2)
- FRMD3 (FERM domain containing 3)
- FRMD5 (FERM domain containing 5)
- GALNT5 (polypeptide N-acetylgalactosaminyltransferase 5)
- GAS1 (growth arrest specific 1)
- GAS2L3 (growth arrest specific 2 like 3)
- GPN1 (GPN-loop GTPase 1)
- GPR19 (G protein-coupled receptor 19)
- GRM4 (glutamate metabotropic receptor 4)
- GRWD1 (glutamate rich WD repeat containing 1)
- H3-3A (H3.3 histone A)
- H3-5 (H3.5 histone)
- HIVEP3 (HIVEP zinc finger 3)
- HLA-DQB1 (major histocompatibility complex, class II, DQ beta 1)
- HLA-DQB2 (major histocompatibility complex, class II, DQ beta 2)
- HSF4 (heat shock transcription factor 4)
- IFI27 (interferon alpha inducible protein 27)
- IFI27L1 (interferon alpha inducible protein 27 like 1)
- IFI27L2 (interferon alpha inducible protein 27 like 2)
- KCNJ11 (potassium inwardly rectifying channel subfamily J member 11)
- KCNN3 (potassium calcium-activated channel subfamily N member 3)
- KIF1A (kinesin family member 1A)
- KIF5A (kinesin family member 5A)
- KLHDC7B (kelch domain containing 7B)
- KLHL24 (kelch like family member 24)
- LARP1 (La ribonucleoprotein 1, translational regulator)
- LHFPL5 (LHFPL tetraspan subfamily member 5)
- MAGEL2 (MAGE family member L2)
- MAN1C1 (mannosidase alpha class 1C member 1)
- MAP6 (microtubule associated protein 6)
- MAPK8IP2 (mitogen-activated protein kinase 8 interacting protein 2)
- MCM5 (minichromosome maintenance complex component 5)
- MEIS3 (Meis homeobox 3)
- MEIS3P1 (Meis homeobox 3 pseudogene 1)
- MEIS3P2 (Meis homeobox 3 pseudogene 2)
- MIS18A (MIS18 kinetochore protein A)
- MLXIPL (MLX interacting protein like)
- MTSS2 (MTSS I-BAR domain containing 2)
- NIPAL1 (NIPA like domain containing 1)
- NOVA1 (NOVA alternative splicing regulator 1)
- NPAS3 (neuronal PAS domain protein 3)
- NPDC1 (neural proliferation, differentiation and control 1)
- NR6A1 (nuclear receptor subfamily 6 group A member 1)
- NRG3 (neuregulin 3)
- OSBPL1A (oxysterol binding protein like 1A)
- OSGIN1 (oxidative stress induced growth inhibitor 1)
- OTOGL (otogelin like)
- OXNAD1 (oxidoreductase NAD binding domain containing 1)
- PADI3 (peptidyl arginine deiminase 3)
- PALB2 (partner and localizer of BRCA2)
- PCDHB7 (protocadherin beta 7)
- PDXK (pyridoxal kinase)
- PDZRN3 (PDZ domain containing ring finger 3)
- PF4 (platelet factor 4)
- PF4V1 (platelet factor 4 variant 1)
- PHF1 (PHD finger protein 1)
- PKD1 (polycystin 1, transient receptor potential channel interacting)
- PNMA8A (PNMA family member 8A)
- PNPLA7 (patatin like domain 7, lysophospholipase)
- PPFIA3 (PPFI scaffold protein A3)
- PPP1R3E (protein phosphatase 1 regulatory subunit 3E)
- PRKD1 (protein kinase D1)
- PSD (pleckstrin and Sec7 domain containing)
- RAB26 (RAB26, member RAS oncogene family)
- RAB38 (RAB38, member RAS oncogene family)
- RAP1GAP2 (RAP1 GTPase activating protein 2)
- RASSF9 (Ras association domain family member 9)
- RGS11 (regulator of G protein signaling 11)
- RGS9 (regulator of G protein signaling 9)
- RIC3 (RIC3 acetylcholine receptor chaperone)
- RIMBP2 (RIMS binding protein 2)
- RUFY3 (RUN and FYVE domain containing 3)
- SAA1 (serum amyloid A1)
- SAA2 (serum amyloid A2)
- SCHIP1 (schwannomin interacting protein 1)
- SDHB (succinate dehydrogenase complex iron sulfur subunit B)
- SGSM1 (small G protein signaling modulator 1)
- SH2D3C (SH2 domain containing 3C)
- SLC12A5 (solute carrier family 12 member 5)
- SLC25A5 (solute carrier family 25 member 5)
- SLC7A4 (solute carrier family 7 member 4)
- SLC8A2 (solute carrier family 8 member A2)
- SNCG (synuclein gamma)
- SOBP (sine oculis binding protein homolog)
- SOX4 (SRY-box transcription factor 4)
- SSBP4 (single stranded DNA binding protein 4)
- STMN3 (stathmin 3)
- SV2A (synaptic vesicle glycoprotein 2A)
- SYT16 (synaptotagmin 16)
- TMEM145 (transmembrane protein 145)
- TMEM175 (transmembrane protein 175)
- TMEM198 (transmembrane protein 198)
- TMEM63C (transmembrane protein 63C)
- TMOD1 (tropomodulin 1)
- TMPRSS4 (transmembrane serine protease 4)
- TNF (tumor necrosis factor)
- TNK2 (tyrosine kinase non receptor 2)
- TSPAN2 (tetraspanin 2)
- TTC32 (tetratricopeptide repeat domain 32)
- TTPA (alpha tocopherol transfer protein)
- TXK (TXK tyrosine kinase)
- UMPS (uridine monophosphate synthetase)
- USP2 (ubiquitin specific peptidase 2)
- VEGFB (vascular endothelial growth factor B)
- VTA1 (vesicle trafficking 1)
- VWA5B2 (von Willebrand factor A domain containing 5B2)
- VWC2L (von Willebrand factor C domain containing 2 like)
- XYLT2 (xylosyltransferase 2)
- ZCCHC12 (zinc finger CCHC-type containing 12)
- ZCCHC18 (zinc finger CCHC-type containing 18)
- ZFYVE21 (zinc finger FYVE-type containing 21)
- ZKSCAN3 (zinc finger with KRAB and SCAN domains 3)
- ZKSCAN4 (zinc finger with KRAB and SCAN domains 4)
- ZNF394 (zinc finger protein 394)
